# Central Nervous System Infection

Organism: Homo sapiens
Source: DisGeNET, all sources
Class: Disease or Syndrome

Score below 0.1, mostly text-mined (44):
CSF2, LAMC2, CXCL10, S100B, CXCL13, MOG, VIM, AGRP, ALOX5, APOA1, B2M, CD19, CD40LG, CD79A, CCR3, CRP, CTLA4, DECR1, FCGR2B, GAP43, GMFB, GSS, IFNG, IL6, ITGAM,
ITGAX, CXCL9, MYD88, NEFL, PTS, PTX3, S100A1, CXCL11, SPP1, TACR1, TNF, ARTN, CYSLTR1, HPSE, SMUG1, TLR9, MARCHF1, RSAD2, ERVW-4

UMLS: C0007684
